Organism: Homo sapiens
Source: MSigDB 2026.2.Hs, Human Phenotype Ontology

Members (10):
- ABCC8 (ATP binding cassette subfamily C member 8)
- COL11A1 (collagen type XI alpha 1 chain)
- HOXA13 (homeobox A13)
- HOXD13 (homeobox D13)
- IHH (Indian hedgehog signaling molecule)
- KCNJ11 (potassium inwardly rectifying channel subfamily J member 11)
- KNSTRN (kinetochore localized astrin (SPAG5) binding protein)
- NARS2 (asparaginyl-tRNA synthetase 2, mitochondrial)
- PIK3CD (phosphatidylinositol-4,5-bisphosphate 3-kinase catalytic subunit delta)
- SNRPN (small nuclear ribonucleoprotein polypeptide N)

Gene list: HP_DEVIATION_OF_THE_4TH_FINGER
Deviation of the 4th finger. Displacement of the 4th finger from its normal position. [https://orcid.org/0000-0002-0736-9199]
Exact source: HP:0009273
